Set: PMC7966680-mmc2.xlsx-T09 Markers - All PBMCs-up
Species: Homo sapiens
Database: Enrichr library Rummagene signatures
Study: PMC7966680
Set type: gene sets mined from supplementary tables of open-access papers
Resource: https://rummagene.com/

Labelled up (10):
GPR183, KLRB1, LIMS1, PDE4D, AQP3, MAF, GRN, USP10, TNFRSF4, LTB
